# ML034

Organism: Homo sapiens
Source: Probes & Drugs

Targets (4):
- ADAMTS4 (ADAM metallopeptidase with thrombospondin type 1 motif 4): biochemical pActivity 5.96
- MMP13 (matrix metallopeptidase 13): biochemical pActivity 5.68
- MMP8 (matrix metallopeptidase 8): biochemical pActivity 5.99
- MMP9 (matrix metallopeptidase 9): biochemical pActivity 4.85
